Organism: Danio rerio
Source: FishEnrichr library Phenotype GeneRIF
Set type: genes linked to the term through PubMed papers that mention both

Genes (15):
- apoc1 (apolipoprotein C1)
- bmp2a (bone morphogenetic protein 2a)
- eve1 (even-skipped-like1)
- fgf10a (fibroblast growth factor 10a)
- fgf24 (fibroblast growth factor 24)
- fgf8a (fibroblast growth factor 8a)
- gdf3 (growth differentiation factor 3)
- hand2 (heart and neural crest derivatives expressed 2)
- hoxd4a (homeobox D4a)
- lamb1a (laminin subunit beta 1a)
- lbx2 (ladybird homeobox 2)
- ndr1 (nodal-related 1)
- nr2f1b (nuclear receptor subfamily 2, group F, member 1b)
- unc45a (unc-45 myosin chaperone A)
- wnt8a (wingless-type MMTV integration site family, member 8a)

Set: ventral lateral mesoderm
